Organism: Macaca mulatta
Source: Gene Ontology annotations
Aspect: cellular component
Evidence codes: IEA electronic annotation

Genes annotated directly (1):
- NUMA1 (nuclear mitotic apparatus protein 1): located in, IEA

GO term: cytoplasmic microtubule bundle
Any microtubule bundle that is part of a cytoplasm.
Identifier: GO:1905720
Synonyms: microtubule bundle of cytoplasm; microtubule fascicle of cytoplasm
Parent terms: is a microtubule bundle; part of cytoplasm
